# regulation of DNA-templated transcription

Organism: Homo sapiens
Source: Gene Ontology annotations
Aspect: biological process
Further genes annotated only to more specific terms: 1772
Evidence codes: EXP inferred from experiment; IBA biological aspect of ancestor; IC inferred by curator; IDA direct assay; IEA electronic annotation; IMP mutant phenotype; ISS sequence or structural similarity; NAS non-traceable author statement; TAS traceable author statement

Any process that modulates the frequency, rate or extent of cellular DNA-templated transcription.

Genes annotated directly (318):
- ABL1: involved in, TAS PMID:8242749
- ACTL6A: involved in, NAS PMID:16634648
- ACTR6 (actin related protein 6): involved in, NAS PMID:16634648
- ACVR1B: involved in, IDA PMID:12665502; IDA PMID:8622651
- ACVR2B: involved in, IDA PMID:8622651
- ACVRL1: involved in, IMP PMID:15702480
- AHR (aryl hydrocarbon receptor): involved in, IDA PMID:10395741; IEA
- AIRE: involved in, IDA PMID:18292755
- AKAP17A: involved in, NAS PMID:1438229
- ARNT2: acts upstream of or within, IDA PMID:11782478 | involved in, IEA
- ASCC1: acts upstream of or within, IDA PMID:12077347 | involved in, IBA
- ASCC2: involved in, IDA PMID:12077347; IBA
- ATF2: involved in, IMP PMID:22304920; IEA
- ATF5: involved in, IDA PMID:20654631; IEA
- ATF7: involved in, IDA PMID:8288576; IEA
- ATP1B4: involved in, IDA PMID:17592128; IBA
- ATRX: involved in, TAS PMID:7697714
- BAZ2A: involved in, NAS PMID:10662543
- BHLHE40: involved in, NAS PMID:9240428; IEA
- BMAL2 (basic helix-loop-helix ARNT like 2): involved in, NAS PMID:11018023; IEA
- BMP2: involved in, IDA PMID:15671031
- BPTF: involved in, IDA PMID:14609955
- BRDT: involved in, IMP PMID:28199965; IEA
- BRPF1: involved in, IDA PMID:18794358
- BTG1: involved in, NAS PMID:11420681
- CALR: involved in, TAS PMID:8107808
- CARM1: involved in, ISS; IBA
- CCAR2 (cell cycle and apoptosis regulator 2): involved in, IDA PMID:22446626; IEA
- CDK11A: involved in, NAS PMID:9750192
- CDK11B: involved in, NAS PMID:9750192
- CEBPA (CCAAT enhancer binding protein alpha): involved in, IDA PMID:15664994; IEA
- CEBPB: involved in, IDA PMID:20829347; IEA
- CHD3: involved in, NAS PMID:9688266
- CHD7: involved in, NAS PMID:17937444
- CHEK2: involved in, IDA PMID:12717439
- CNBP: involved in, TAS PMID:2562787
- CRABP2: involved in, TAS PMID:1334086
- CREBBP: involved in, TAS PMID:15261140; TAS PMID:7913207; IEA
- CREM: involved in, NAS PMID:7916662; IDA PMID:8206879; IEA
- CUL1: involved in, NAS PMID:36372232
- CXXC1: involved in, IDA PMID:10688657
- DAPK3: involved in, TAS
- DAXX (death domain associated protein): acts upstream of or within, IDA PMID:15878163 | involved in, IBA
- DDIT3: involved in, IMP PMID:17872950; IMP PMID:22761832; IEA
- DENND4A: involved in, NAS PMID:8056341
- DLX4: involved in, NAS PMID:11069021; IEA
- DMAP1: involved in, NAS PMID:16634648
- DMTF1: involved in, NAS PMID:10095122
- DNM2: involved in, NAS PMID:10893263
- DR1: involved in, IMP PMID:19936620
- DVL1: involved in, IDA PMID:11742073
- DVL2: involved in, IDA PMID:11742073
- E2F1: involved in, IDA PMID:12717439; IDA PMID:1531329; IDA PMID:23934193; IEA
- E2F4: involved in, NAS PMID:23842645; IDA PMID:23934193; IEA
- E2F5: involved in, NAS PMID:23842645; IEA
- EDF1: involved in, TAS PMID:12040021; TAS PMID:8164657
- EFEMP1: involved in, IDA PMID:20005202
- ELAVL2: involved in, TAS PMID:8158249
- ENG: involved in, IMP PMID:15702480
- ERC1: involved in, IDA PMID:15218148
- ESR1: involved in, NAS PMID:3753802; IEA
- ESR2: involved in, TAS PMID:11181953; IEA
- ESRRA: involved in, IMP PMID:23836911; IEA
- ESRRB: involved in, IDA PMID:23836911; IEA
- ESRRG: involved in, IDA PMID:23836911; IEA
- EZH2: involved in, TAS PMID:8921387
- FADS1: involved in, NAS PMID:10601301
- FBXL14 (F-box and leucine rich repeat protein 14): involved in, NAS PMID:36372232
- FOXC1: involved in, IDA PMID:11782474; IDA PMID:14506133; IDA PMID:15299087; IDA PMID:15684392; 1 more
- FOXK2: involved in, NAS PMID:12402362; IEA
- FOXN4: involved in, IEA; ISS; IBA
- FOXO4: involved in, IDA PMID:15126506; IEA
- FUS: involved in, IDA PMID:26124092; IEA
- FZD7: involved in, IMP PMID:18681827
- GCM1: acts upstream of or within, IDA PMID:15385555 | involved in, IEA
- GLI1: involved in, IDA PMID:24311597
- GLI3 (GLI family zinc finger 3): involved in, IDA PMID:24311597
- GLRX2: involved in, NAS PMID:11297543
- GRHL1 (grainyhead like transcription factor 1): acts upstream of or within, IDA PMID:12175488
- GTF2IRD1: involved in, NAS PMID:10575229
- H1-9P: involved in, NAS PMID:12920187
- HCFC1: involved in, IDA PMID:12670868; IBA
- HCLS1: involved in, TAS PMID:2587259
- HDAC10: involved in, IDA PMID:11861901
- HIC1: involved in, TAS PMID:7585125
- HIF1A: acts upstream of or within, IDA PMID:11782478 | involved in, IDA PMID:15261140; IEA
- HINFP: involved in, IMP PMID:9540062
- HINT1: involved in, IMP PMID:16835243
- HMG20A: involved in, NAS PMID:10773667
- HMGA1: involved in, TAS PMID:10871404; IEA; IBA
- HMGA2 (high mobility group AT-hook 2): involved in, IMP PMID:7606786; IEA; IBA
- HMGN5: involved in, NAS PMID:11161810
- HNRNPD: involved in, NAS PMID:1433497
- HOXB1: involved in, TAS PMID:10052460; IEA
- HOXB7: involved in, NAS PMID:1678287; IEA
- HOXD13 (homeobox D13): involved in, TAS PMID:9207113; IEA
- HP1BP3: involved in, IMP PMID:24830416
- IFNK: involved in, IDA PMID:11514542
- IGF2: involved in, NAS PMID:12881524
- IGSF1: involved in, IDA PMID:11266516
- ING2: involved in, IDA PMID:15243141
- ING4: involved in, IDA PMID:22144582; IBA
- ING5: involved in, IDA PMID:18794358; IDA PMID:22144582; IBA
- INS: involved in, NAS PMID:12881524
- INSR: involved in, IMP PMID:12881524
- IRF2: involved in, IMP PMID:9540062; IEA
- JADE1: involved in, IDA PMID:22144582
- JMJD1C: involved in, TAS PMID:7776974
- KAT14: involved in, IMP PMID:19936620
- KAT2A: involved in, IMP PMID:19936620; IEA
- KAT2B: involved in, NAS PMID:17694077; IEA
- KAT6A: involved in, IDA PMID:18794358; IEA
- KAT6B: involved in, NAS PMID:10497217; IDA PMID:18794358; IEA
- KAT7: involved in, TAS PMID:10438470; IDA PMID:22144582; IEA
- KLF1: involved in, IMP PMID:25585695
- KMT2D: involved in, NAS PMID:9247308
- LIN37: involved in, NAS PMID:23842645
- LIN52: involved in, NAS PMID:23842645; IEA
- LIN54: involved in, NAS PMID:23842645; IBA
- LIN9 (lin-9 DREAM MuvB core complex component): involved in, NAS PMID:23842645
- LMX1B: involved in, IDA PMID:10767331; IEA
- LYL1: involved in, IDA PMID:10023675
- MAFA: involved in, TAS PMID:12368292; IEA
- MAFB: involved in, IMP PMID:27181683; IEA
- MAGED1: involved in, TAS PMID:15930293
- MBIP (MAP3K12 binding inhibitory protein 1): involved in, IMP PMID:19936620
- MEAF6: involved in, IDA PMID:18794358; IDA PMID:22144582
- MED23: acts upstream of or within, IDA PMID:9989412
- MEF2C: involved in, IDA PMID:24008018
- MIER1: involved in, IDA PMID:12482978
- MITF: involved in, NAS PMID:10578055; IMP PMID:27889061; NAS PMID:9647758; IEA
- MLLT6: involved in, TAS PMID:8058765; IEA
- MLX: involved in, NAS PMID:10593926; NAS PMID:10918583
- MLXIPL (MLX interacting protein like): involved in, NAS PMID:10780788
- MSC: involved in, TAS PMID:9584154
- MSL3: involved in, IMP PMID:30224647; IEA
- MYB: involved in, NAS PMID:2189102; IEA
- MYBBP1A: involved in, TAS PMID:10644447; IEA
- MYCBP: involved in, IDA PMID:9797456; IEA; IBA
- MYT1: involved in, NAS PMID:1280325; IEA
- MZF1: involved in, IDA PMID:15541732; TAS PMID:1860835; IBA
- NAB1: involved in, NAS PMID:8668170; IEA; IBA
- NANOG: involved in, IDA PMID:16153702; IEA
- NCOA2: involved in, NAS PMID:8670870; IEA
- NFATC2: involved in, TAS PMID:8668213; IEA
- NFE4: involved in, IDA PMID:15084587
- NFIA: involved in, NAS PMID:7590749; IEA
- NFKB2: involved in, IDA PMID:8360178; IEA
- NFYA: involved in, IDA PMID:15243141; IEA
- NFYB: involved in, IDA PMID:15243141; IEA
- NFYC: involved in, IDA PMID:15243141
- NKX2-1: involved in, IDA PMID:25060702; IEA
- NKX2-5: involved in, IDA PMID:22849347; IEA
- NKX3-1: involved in, NAS PMID:11137288; IEA
- NKX6-2: involved in, NAS PMID:11210186; IEA
- NOTCH1: involved in, TAS PMID:10713164; IEA
- NR1D2: involved in, TAS PMID:7997240; IEA
- NR1H4: involved in, IMP PMID:26888176; IEA
- NR1I2: involved in, IDA PMID:9727070; IEA
- NR2C2: involved in, TAS PMID:9006963; IEA
- NR3C1: involved in, IDA (has input TSC22D3; has input SLC19A2) PMID:17081986; IDA PMID:19141540; IEA
- NR5A2: involved in, IDA PMID:15723037; TAS PMID:16289203; IEA
- OGG1: involved in, IMP PMID:8621488
- ONECUT1: involved in, NAS PMID:10491763
- OR7D2: acts upstream of or within, IDA PMID:12175488
- PAK6: involved in, TAS PMID:20070256
- PATZ1 (POZ/BTB and AT hook containing zinc finger 1): involved in, TAS PMID:10713105; IEA
- PCGF1: involved in, TAS PMID:26687479
- PERM1: involved in, IEA; ISS; IBA
- PFDN5: involved in, TAS PMID:9792694
- PGR: involved in, EXP PMID:20861224; IEA
- PHB1: involved in, IDA PMID:14500729
- PITX2: involved in, IDA PMID:11301317; IEA
- PML (PML nuclear body scaffold): involved in, IMP PMID:23007646; IEA
- POLR2A: involved in, NAS PMID:7622068
- POU1F1 (POU class 1 homeobox 1): involved in, IDA PMID:11301317; IEA
- POU5F1: involved in, IDA PMID:16153702; IEA
- POU5F1B: involved in, NAS PMID:1408763; IEA
- POU6F2: involved in, TAS PMID:8601806; IEA
- PPARGC1A: acts upstream of or within, IDA PMID:27471003 | involved in, IDA PMID:23836911
- PPARGC1B: involved in, IDA PMID:23836911
- PPIE: involved in, IMP PMID:11313484
- PQBP1: involved in, TAS PMID:10198427
- PRDM2: involved in, NAS PMID:7590293; NAS PMID:8654390
- PRRX2 (paired related homeobox 2): involved in, NAS PMID:9665387; IEA
- RB1: involved in, IDA PMID:1531329; NAS PMID:2730637
- RBAK: involved in, TAS PMID:10702291; IEA
- RBBP4: involved in, IDA PMID:14609955; NAS PMID:23842645; IBA
- RBBP7: involved in, IDA PMID:14609955; IBA
- RBL1: involved in, NAS PMID:23842645
- RBL2: involved in, NAS PMID:23842645
- RBX1: involved in, NAS PMID:36372232
- REST: involved in, IDA PMID:11779185; NAS PMID:7871435
- REXO4: involved in, NAS PMID:10908561
- RHOH (ras homolog family member H): involved in, NAS PMID:11809807
- RHOXF1: involved in, NAS PMID:11980563; IEA
- RNF14: involved in, IDA PMID:19345326
- RNF20: involved in, IDA PMID:16307923; IMP PMID:18832071
- RNF40: involved in, IDA PMID:16307923
- RNF6: involved in, IMP PMID:19345326
- RORA: involved in, IDA PMID:9328355; IEA
- RORB: involved in, TAS PMID:7935491; IEA
- RPL6: involved in, TAS PMID:8457378
- RPS6KA1: involved in, TAS (happens during cellular response to stress) PMID:18813292
- RPS6KA3: involved in, TAS (happens during cellular response to stress) PMID:18813292
- RPS6KA4: involved in, IDA PMID:9792677; IBA
- RPS6KA5: involved in, IMP PMID:12763138; IDA PMID:9687510; IBA; IEA
- RREB1: involved in, TAS PMID:9305772
- RSF1: involved in, IDA PMID:12972596; IEA; IBA
- RUNX3: involved in, NAS PMID:7622058; IEA
- RUVBL1: involved in, NAS PMID:16634648
- RUVBL2 (RuvB like AAA ATPase 2): involved in, NAS PMID:16634648
- SCRT1: involved in, TAS PMID:11274425; IBA; IEA
- SERTAD3: involved in, IDA PMID:10982866; IEA
- SGF29: involved in, IMP PMID:19936620
- SKOR1: involved in, NAS PMID:17292623
- SKOR2: involved in, NAS PMID:16200078
- SKP1: involved in, NAS PMID:36372232
- SLC2A4RG: involved in, IDA PMID:10825161
- SLC39A8: acts upstream of, IMP PMID:29337306
- SMAD2: involved in, NAS PMID:35359452; IEA
- SMAD3 (SMAD family member 3): involved in, IDA PMID:25060702; NAS PMID:35359452; IEA
- SMAD4 (SMAD family member 4): involved in, NAS PMID:35359452; IEA
- SMARCA1: involved in, IDA PMID:14609955
- SMARCA2: involved in, TAS PMID:8670841; IEA
- SMARCA5: involved in, IDA PMID:12972596
- SOX1: involved in, NAS PMID:9337405; IEA
- SOX15: involved in, NAS PMID:8332506
- SOX2: involved in, IDA PMID:16153702; NAS PMID:7849401; IEA
- SOX4: involved in, IDA PMID:16631117; IDA PMID:7706298; IEA
- SOX6: involved in, NAS PMID:1614875
- SP1: involved in, IDA PMID:12560508
- SP3: involved in, IDA PMID:12560508
- SPI1: involved in, IDA PMID:31018969; IEA
- SPTY2D1: involved in, IMP PMID:26109053
- SRCAP: involved in, NAS PMID:16634648
- SRRT: involved in, ISS
- SRSF10: involved in, NAS PMID:9774382
- SSBP2: involved in, NAS PMID:12079286
- SSX2: involved in, NAS PMID:7539744; IEA
- STAT3: involved in, IDA PMID:15664994; IDA PMID:17344214; IEA
- SUFU: involved in, TAS PMID:10564661; IDA PMID:24311597
- SUPT3H: involved in, NAS PMID:17694077; NAS PMID:9787080
- SUPT4H1: involved in, TAS PMID:8786137; IEA
- TADA2A: involved in, NAS PMID:17694077; IMP PMID:19936620
- TADA3: involved in, NAS PMID:17694077; IMP PMID:19936620
- TAF10: involved in, NAS PMID:17694077
- TAF12: involved in, NAS PMID:17694077
- TAF1A: involved in, IDA PMID:17318177
- TAF1B: involved in, IDA PMID:17318177
- TAF1C: involved in, IDA PMID:17318177
- TAF1D: involved in, IDA PMID:17318177; IEA
- TAF5L (TATA-box binding protein associated factor 5 like): involved in, NAS PMID:17694077; ISS; IBA; IEA
- TAF6L: involved in, NAS PMID:17694077; ISS; IEA
- TAF9: involved in, NAS PMID:17694077
- TBP: involved in, IDA PMID:17318177
- TCF3: involved in, NAS PMID:2493990
- TCF7: involved in, ISS
- TCF7L1: involved in, NAS PMID:11085512; NAS PMID:1741298
- TCFL5: involved in, IDA PMID:9763657; IEA; IBA
- TCIM: involved in, IDA PMID:17603013
- TEAD2: involved in, NAS PMID:8702974; IEA
- TFDP1: involved in, IDA PMID:1531329; NAS PMID:23842645; IDA PMID:23934193; IEA
- TFDP2 (transcription factor Dp-2): involved in, NAS PMID:23842645; IEA
- TFEB: involved in, NAS PMID:2115126; IEA
- TGFBR1: involved in, IDA PMID:14517293; IMP PMID:15702480
- TGFBRAP1: involved in, IDA PMID:11278302
- TGIF2: involved in, NAS PMID:11006116; IEA
- THAP1: involved in, IMP PMID:17003378
- TP53 (tumor protein p53): involved in, IMP PMID:25417702; IDA PMID:7587074; IEA
- TRIM22: involved in, TAS PMID:7797467
- TRIP4: involved in, IDA PMID:12077347; IMP PMID:26924529
- TRRAP: involved in, NAS PMID:17694077; IBA
- TULP3 (TUB like protein 3): involved in, NAS PMID:11375483
- UBE2L3: involved in, IMP PMID:15367689; IDA PMID:17003263
- UBE2V1: involved in, TAS PMID:9305758
- USP13: involved in, IMP PMID:21811243
- UTP4: involved in, IDA PMID:19732766; IBA
- VGLL1: involved in, NAS PMID:10518497; IEA
- VHL: involved in, IMP PMID:15824735; IBA
- VPS72: involved in, NAS PMID:16634648
- WDR5: involved in, IMP PMID:19936620
- WT1: involved in, NAS PMID:7862533; NAS PMID:8393820; IEA; ISS
- WWTR1: involved in, NAS PMID:11118213
- YBX1: involved in, IDA PMID:18809583
- YEATS2: involved in, IMP PMID:19936620; IEA
- YEATS4: involved in, NAS PMID:16634648; IEA
- ZBED1 (zinc finger BED-type containing 1): involved in, IDA PMID:25210186; IDA PMID:27068747
- ZFHX3 (zinc finger homeobox 3): involved in, TAS PMID:1719379; IEA
- ZFP37: involved in, NAS PMID:9585434; IEA
- ZFPL1: involved in, NAS PMID:9653652
- ZIM2: involved in, NAS PMID:10708526; IEA
- ZKSCAN5: involved in, NAS PMID:10585779; IEA
- ZNF146: involved in, TAS PMID:8107129
- ZNF2: involved in, NAS PMID:1945843; IEA
- ZNF205: involved in, NAS PMID:9787081; IEA
- ZNF212 (zinc finger protein 212): involved in, NAS PMID:7633419; IEA
- ZNF217: involved in, IDA PMID:18625718; IBA
- ZNF219: involved in, IMP PMID:19549071; IBA
- ZNF22: involved in, NAS PMID:14630903
- ZNF263: involved in, TAS PMID:9256059; IEA
- ZNF268: involved in, NAS PMID:11311945; IEA
- ZNF274: involved in, TAS PMID:10520746; IEA
- ZNF282: involved in, TAS PMID:9396811; IEA; IBA
- ZNF326: involved in, IDA PMID:22446626
- ZNF33A (zinc finger protein 33A): involved in, NAS PMID:8464732; IEA
- ZNF35: involved in, TAS PMID:2108922; IEA
- ZNF350: involved in, IDA PMID:11090615; IEA
- ZNF37A: involved in, NAS PMID:8464732; IEA
- ZNF395: involved in, IC PMID:14625278
- ZNF398: involved in, NAS PMID:11779858; IEA
- ZNF703: involved in, IDA PMID:21328542
- ZNF74: involved in, TAS PMID:1639391; IEA
- ZNHIT1: involved in, NAS PMID:16634648
- ZNHIT3: involved in, TAS PMID:7776974
- ZSCAN21: involved in, IMP PMID:19549071
- ZSCAN26: involved in, NAS PMID:1569959
- ZZZ3: involved in, IMP PMID:19936620

Genes annotated directly: involved in, IEA (945):
ABCG4, ABT1, ADORA2A, AGO2, AHDC1, AHRR, ALX1, ALX3, ALX4, ANHX, AR, ARGFX, ARID2, ARID4A, ARNT, ARX, ASXL1, ASXL2, ASXL3, ATF1, ATF3, ATF6, ATF6B, ATOH7, ATXN1,
ATXN1L, BACH2, BARHL1, BARHL2, BARX1, BARX2, BATF, BATF2, BATF3, BHLHE41, BRD2, BRD3, BRD4, BSX, CASZ1, CBFB, CCAR1, CDCA7, CDCA7L, CDX1, CDX2, CDX4, CEBPD, CEBPE, CEBPG,
CIITA, CITED1, CITED2, CITED4, CNOT2, CNOT3, CREB1, CREB3, CREB3L1, CREB3L2, CREB3L3, CREB3L4, CREB5, CREBRF, CREBZF, CTR9, CUX1, CUX2, DBP, DBX1, DBX2, DLX1, DLX2, DLX3, DLX5,
DLX6, DMBX1, DMRT1, DMRT2, DMRT3, DMRTA1, DMRTA2, DMRTB1, DMRTC1, DMRTC2, DPRX, DRGX, DUX1, DUX5, DUXB, E2F2, E2F3, E2F6, E2F7, E2F8, EBF1, EBF2, EBF3, EBF4, EHF,
ELF1, ELF2, ELF3, ELF4, ELF5, ELK1, ELK3, ELK4, ELOA, ELOA2, EMSY, EMX1, EMX2, EN1, EN2, EOMES, EP300, EPAS1, ERF, ERFL, ERG, ERN2, ESX1, ETS1, ETS2,
ETV1, ETV2, ETV3, ETV3L, ETV4, ETV5, ETV6, ETV7, EVX1, EVX2, EWSR1, FEV, FLI1, FOS, FOSB, FOSL1, FOSL2, FOXA1, FOXA2, FOXA3, FOXB1, FOXB2, FOXC2, FOXD1, FOXD2,
FOXD3, FOXD4, FOXD4L1, FOXD4L3, FOXD4L4, FOXD4L5, FOXD4L6, FOXE1, FOXE3, FOXF1, FOXF2, FOXG1, FOXH1, FOXI1, FOXI2, FOXI3, FOXJ1, FOXJ2, FOXJ3, FOXK1, FOXL1, FOXL2, FOXL3, FOXN1, FOXO1,
FOXO3, FOXO3B, FOXO6, FOXP1, FOXP2, FOXP3, FOXP4, FOXQ1, FOXR1, FOXR2, FOXS1, GABPA, GATA1, GATA2, GATA3, GATA5, GATA6, GATAD1, GATAD2A, GATAD2B, GBX1, GBX2, GCM2, GOLGB1, GRM5,
GSC, GSC2, GSX1, GSX2, GTF2H3, HBP1, HELT, HES1, HES2, HES4, HES5, HES6, HES7, HESX1, HEY1, HEY2, HEYL, HHEX, HIF3A, HIRA, HIVEP3, HLF, HLX, HMX1, HMX2,
HMX3, HNF4A, HNF4G, HNRNPK, HOXA1, HOXA10, HOXA11, HOXA13, HOXA2, HOXA3, HOXA4, HOXA5, HOXA6, HOXA7, HOXA9, HOXB13, HOXB2, HOXB3, HOXB4, HOXB5, HOXB6, HOXB8, HOXB9, HOXC10, HOXC11,
HOXC12, HOXC13, HOXC4, HOXC5, HOXC6, HOXC8, HOXC9, HOXD1, HOXD10, HOXD11, HOXD12, HOXD3, HOXD4, HOXD8, HOXD9, HSF1, HSF2, HSF4, HSF5, HSFX1, HSFX3, HSFX4, HSFY1, IKZF2, IKZF4,
IRF1, IRF3, IRF4, IRF5, IRF6, IRF7, IRF8, IRF9, IRX1, IRX2, IRX3, IRX4, IRX5, IRX6, ISL1, ISL2, ISX, ITGB3BP, JDP2, JUN, JUNB, JUND, KAT5, KAT8, KDM1A,
KHSRP, KMT2A, KMT2B, KMT2C, KRABD1, KRABD2, KRABD4, KRABD5, L3MBTL1, L3MBTL2, L3MBTL3, L3MBTL4, LBH, LBX1, LEUTX, LHX1, LHX2, LHX3, LHX4, LHX5, LHX6, LHX8, LHX9, LMX1A, LOC122539214,
LRIF1, LRP6, LRRFIP1, LRRFIP2, MAF, MAFF, MAFG, MAFK, MBTD1, MED15, MED31, MEIS1, MEIS2, MEIS3, MEIS3P1, MEIS3P2, MEOX1, MEOX2, MGA, MIXL1, MKX, MLLT10, MN1, MNX1, MORF4L1,
MORF4L2, MRGBP, MSL3B, MSX1, MSX2, MTA1, MTA2, MTA3, MTERF3, MYBL1, MYC, MYCL, MYCLP1, MYCN, MYF5, MYF6, MYOD1, MYOG, MYRF, MYRFL, MYT1L, NANOGP1, NANOGP8, NCOA1, NCOA3,
NELFE, NEUROD1, NEUROD2, NEUROD4, NEUROD6, NEUROG3, NFAT5, NFATC1, NFATC3, NFATC4, NFE2, NFE2L1, NFE2L2, NFE2L3, NFIB, NFIC, NFIX, NFKB1, NIF3L1, NKX1-1, NKX1-2, NKX2-2, NKX2-3, NKX2-4, NKX2-6,
NKX2-8, NKX3-2, NKX6-1, NKX6-3, NOTCH2, NOTCH3, NOTCH4, NPAS1, NPAS2, NPAS3, NR1D1, NR1H2, NR1H3, NR1I3, NR2C1, NR2E1, NR2E3, NR2F1, NR2F2, NR2F6, NR3C2, NR4A1, NR4A2, NR4A3, NR5A1,
NR6A1, NRL, OLIG2, OTP, OTX1, OTX2, PAX1, PAX2, PAX3, PAX4, PAX5, PAX6, PAX7, PAX8, PAX9, PBX1, PBX2, PBX3, PBX4, PDE8A, PDX1, PHOX2A, PHOX2B, PITX1, PKNOX1,
PKNOX2, PMS2P3, POGK, POU2F1, POU2F2, POU2F3, POU3F1, POU3F2, POU3F3, POU3F4, POU4F1, POU4F2, POU4F3, POU5F2, POU6F1, PPARA, PPARD, PPARG, PPP1R13L, PRDM7, PRDM9, PROP1, PROX1, PROX2, PRRX1,
PWP1, RARA, RARB, RARG, RAX, RAX2, RBPJ, RBPJL, RECQL5, REL, RELA, RELB, RERE, RFX1, RFX2, RFX4, RFX5, RFX6, RFX7, RFX8, RHOXF2, RHOXF2B, RORC, RUNX1, RUNX2,
RXRA, RXRB, RXRG, SAP130, SAP25, SAP30BP, SBNO2, SCMH1, SCML2, SETD2, SETD7, SFMBT1, SFMBT2, SHOX, SHOX2, SIM1, SIM2, SIN3A, SIN3B, SIX2, SIX4, SIX5, SMAD1, SMAD5, SMAD6,
SMAD7, SMAD9, SMARCA4, SMARCC1, SMARCC2, SOHLH1, SOHLH2, SOX10, SOX14, SOX3, SPDEF, SPIB, SPIC, SPZ1, SSX1, SSX3, SSX4, SSX5, SSX6P, SSX7, SSX8P, SSX9P, ST18, STAT1, STAT2,
STAT4, STAT5A, STAT5B, STAT6, SUB1, TAF15, TBR1, TBX1, TBX10, TBX15, TBX18, TBX19, TBX2, TBX20, TBX21, TBX22, TBX3, TBX4, TBX5, TBX6, TBXT, TEAD1, TEAD3, TEAD4, TEF,
TFAP2A, TFAP2B, TFAP2C, TFAP2D, TFAP2E, TFDP3, TFE3, TFEC, TGIF1, TGIF2LX, TGIF2LY, THRA, THRB, TLE1, TLE2, TLE3, TLE4, TLE5, TLE6, TLE7, TLX1, TLX2, TLX3, TP53BP1, TP63,
TP73, TPRX2, TRPS1, TSG101, UEVLD, UNCX, USF1, VAX1, VAX2, VDR, VENTX, VGLL2, VGLL3, VGLL4, VSX2, WDR43, XBP1, YY1, ZFHX2, ZFHX4, ZFP1, ZFP14, ZFP28, ZFP30, ZFP57,
ZFP69, ZFP69B, ZFP82, ZFP90, ZFP92, ZFX, ZFY, ZGLP1, ZIK1, ZIM3, ZKSCAN1, ZKSCAN2, ZKSCAN3, ZKSCAN4, ZKSCAN7, ZKSCAN8, ZMYND8, ZNF10, ZNF101, ZNF112, ZNF12, ZNF124, ZNF132, ZNF133, ZNF135,
ZNF136, ZNF137P, ZNF14, ZNF140, ZNF154, ZNF155, ZNF157, ZNF160, ZNF169, ZNF17, ZNF175, ZNF177, ZNF18, ZNF180, ZNF181, ZNF182, ZNF184, ZNF189, ZNF19, ZNF197, ZNF20, ZNF202, ZNF208, ZNF211, ZNF213,
ZNF214, ZNF215, ZNF222, ZNF223, ZNF224, ZNF225, ZNF226, ZNF227, ZNF229, ZNF23, ZNF230, ZNF233, ZNF234, ZNF235, ZNF248, ZNF25, ZNF250, ZNF251, ZNF254, ZNF256, ZNF26, ZNF264, ZNF266, ZNF267, ZNF28,
ZNF283, ZNF285, ZNF286A, ZNF287, ZNF3, ZNF30, ZNF300, ZNF302, ZNF304, ZNF311, ZNF316, ZNF317, ZNF320, ZNF322, ZNF324, ZNF324B, ZNF333, ZNF334, ZNF337, ZNF33B, ZNF34, ZNF343, ZNF345, ZNF347, ZNF354A,
ZNF354B, ZNF354C, ZNF355P, ZNF382, ZNF383, ZNF391, ZNF394, ZNF397, ZNF404, ZNF41, ZNF414, ZNF416, ZNF417, ZNF418, ZNF419, ZNF420, ZNF425, ZNF426, ZNF429, ZNF43, ZNF432, ZNF433, ZNF436, ZNF439, ZNF44,
ZNF440, ZNF441, ZNF442, ZNF443, ZNF445, ZNF446, ZNF45, ZNF454, ZNF461, ZNF468, ZNF470, ZNF471, ZNF473, ZNF480, ZNF483, ZNF484, ZNF485, ZNF487, ZNF490, ZNF496, ZNF500, ZNF510, ZNF511, ZNF512, ZNF514,
ZNF517, ZNF527, ZNF528, ZNF529, ZNF530, ZNF532, ZNF534, ZNF540, ZNF542P, ZNF543, ZNF544, ZNF546, ZNF547, ZNF548, ZNF549, ZNF550, ZNF551, ZNF552, ZNF554, ZNF555, ZNF556, ZNF557, ZNF558, ZNF559, ZNF560,
ZNF561, ZNF563, ZNF564, ZNF565, ZNF566, ZNF567, ZNF568, ZNF569, ZNF57, ZNF570, ZNF571, ZNF573, ZNF576, ZNF577, ZNF578, ZNF582, ZNF583, ZNF584, ZNF585A, ZNF585B, ZNF586, ZNF587, ZNF587B, ZNF589, ZNF592,
ZNF595, ZNF596, ZNF597, ZNF599, ZNF605, ZNF606, ZNF607, ZNF610, ZNF611, ZNF613, ZNF614, ZNF615, ZNF616, ZNF620, ZNF621, ZNF624, ZNF627, ZNF630, ZNF641, ZNF649, ZNF658, ZNF662, ZNF665, ZNF667, ZNF669,
ZNF670, ZNF671, ZNF674, ZNF677, ZNF681, ZNF684, ZNF687, ZNF688, ZNF689, ZNF69, ZNF699, ZNF7, ZNF700, ZNF701, ZNF702P, ZNF705A, ZNF705B, ZNF705D, ZNF705EP, ZNF705G, ZNF706, ZNF707, ZNF709, ZNF711, ZNF717,
ZNF721, ZNF728, ZNF729, ZNF746, ZNF747, ZNF749, ZNF75A, ZNF75CP, ZNF75D, ZNF761, ZNF763, ZNF764, ZNF765, ZNF766, ZNF77, ZNF772, ZNF773, ZNF776, ZNF777, ZNF778, ZNF780A, ZNF780B, ZNF781, ZNF782, ZNF785,
ZNF786, ZNF788P, ZNF789, ZNF79, ZNF790, ZNF791, ZNF792, ZNF793, ZNF799, ZNF8, ZNF800, ZNF805, ZNF808, ZNF81, ZNF813, ZNF814, ZNF816, ZNF823, ZNF826P, ZNF829, ZNF835, ZNF836, ZNF84, ZNF840P, ZNF844,
ZNF845, ZNF846, ZNF850, ZNF852, ZNF860, ZNF861P, ZNF862, ZNF875, ZNF878, ZNF879, ZNF880, ZNF888, ZNF891, ZNF892, ZNF91, ZNF93, ZNF99, ZSCAN22, ZSCAN25, ZSCAN32

Genes annotated directly: involved in, IEA; IBA (59):
- CREBL2 (cAMP responsive element binding protein like 2)
- FOXM1 (forkhead box M1)
- FOXN2 (forkhead box N2)
- FOXN3 (forkhead box N3)
- GON4L (gon-4 like)
- NAB2 (NGFI-A binding protein 2)
- NFIL3 (nuclear factor, interleukin 3 regulated)
- NFILZ (NFIL3 like basic leucine zipper)
- SBNO1 (strawberry notch homolog 1)
- VSX1 (visual system homeobox 1)
- ZNF100 (zinc finger protein 100)
- ZNF114 (zinc finger protein 114)
- ZNF141 (zinc finger protein 141)
- ZNF195 (zinc finger protein 195)
- ZNF221 (zinc finger protein 221)
- ZNF253 (zinc finger protein 253)
- ZNF257 (zinc finger protein 257)
- ZNF273 (zinc finger protein 273)
- ZNF284 (zinc finger protein 284)
- ZNF331 (zinc finger protein 331)
- ZNF430 (zinc finger protein 430)
- ZNF431 (zinc finger protein 431)
- ZNF460 (zinc finger protein 460)
- ZNF479 (zinc finger protein 479)
- ZNF486 (zinc finger protein 486)
- ZNF492 (zinc finger protein 492)
- ZNF506 (zinc finger protein 506)
- ZNF519 (zinc finger protein 519)
- ZNF525 (zinc finger protein 525)
- ZNF562 (zinc finger protein 562)
- ZNF626 (zinc finger protein 626)
- ZNF66 (zinc finger protein 66)
- ZNF675 (zinc finger protein 675)
- ZNF676 (zinc finger protein 676)
- ZNF679 (zinc finger protein 679)
- ZNF680 (zinc finger protein 680)
- ZNF682 (zinc finger protein 682)
- ZNF695 (zinc finger protein 695)
- ZNF708 (zinc finger protein 708)
- ZNF713 (zinc finger protein 713)
- ZNF714 (zinc finger protein 714)
- ZNF716 (zinc finger protein 716)
- ZNF718 (zinc finger protein 718)
- ZNF722 (zinc finger protein 722)
- ZNF723 (zinc finger protein 723)
- ZNF724 (zinc finger protein 724)
- ZNF726 (zinc finger protein 726)
- ZNF727 (zinc finger protein 727)
- ZNF730 (zinc finger protein 730)
- ZNF732 (zinc finger protein 732)
- ZNF735 (zinc finger protein 735)
- ZNF736 (zinc finger protein 736)
- ZNF737 (zinc finger protein 737)
- ZNF738 (zinc finger protein 738)
- ZNF783 (zinc finger protein 783)
- ZNF85 (zinc finger protein 85)
- ZNF90 (zinc finger protein 90)
- ZNF92 (zinc finger protein 92)
- ZNF98 (zinc finger protein 98)

Genes annotated directly: involved in, IBA (98):
ZBTB11, YAF2, APBB1, RYBP, SPIN1, APBB3, ACTR5, GLI4, SPIN3, ZNF280B, ZNF341, AFF2, PRMT5, SNAI2, GZF1, BNC2, GPBP1L1, ZNF488, ZNF646, ZNF335, AFF1, ZFAT, NFXL1, THAP7, PRMT6,
PRMT7, TESMIN, ZNF143, ZNF516, PLAG1, WWC3, ZUP1, PSPC1, KDM5D, ATF7IP2, MLF2, SPIN2B, SFPQ, SPIN2A, SAP30L, MLF1, ACTRT1, SCRT2, GPBP1, APBB2, DPF2, KMT2E, SETBP1, PBXIP1, PRMT1,
DPF1, BRCA2, SNAI3, ZNF648, ZNF536, ZNF138, ZNF664, ZNF827, ZNF280C, POGZ, KDM5C, ZNF502, SAP30, BAZ1A, SPIN4, PRMT8, SNAI1, ZNF280A, ACTR8, ZNF281, WWC2, AFF4, KDM5B, NSD2, ZNF513,
SETD5, ZNF462, ZNF280D, KDM5A, AFF3, PRMT2, ZNF407, ZFP64, HCFC2, ASH1L, PRMT9, PRDM8, NONO, ZNF628, WWC1, ATF7IP, ZNF507, ZNF423, ZNF678, ZNF876P, PRMT3, DEK, ZNF117

Genes annotated directly: involved in, IEA; ISS (10):
CLOCK, SOX21, PITX3, BMAL1, ATF4, SIX1, CRX, BACH1, GATA4, RFX3

Genes annotated directly: involved in, ISS; IEA (8):
CELSR2, NLK, PRKCQ, PTF1A, SOX13, SOX17, TERF2IP, ZNF541

Genes annotated directly: involved in, IBA; IEA (5):
AEBP1, NSD1, NSD3, ZBTB38, ZBTB4

Shown not to apply (1):
- ZNF397 : involved in, IDA PMID:12801647

Complexes and other annotated entities (26):
- BRE1 E3 ubiquitin ligase complex: involved in, IDA PMID:16307923
- DBIRD complex: involved in, IDA PMID:22446626
- DREAM transcriptional repressor complex, RBL1 variant: involved in, NAS PMID:23842645
- DREAM transcriptional repressor complex, RBL2 variant: involved in, NAS PMID:23842645
- E2F1-DP1 transcription factor complex: involved in, IDA PMID:23934193
- E2F4-DP1 transcriptional regulator complex: involved in, IDA PMID:23934193
- GCN5-containing ATAC complex: involved in, IMP PMID:19936620
- GLI1-SUFU complex: involved in, IDA PMID:24311597
- GLI3-SUFU complex: involved in, IDA PMID:24311597
- HBO1-4.1 histone acetyltransferase complex: involved in, IDA PMID:22144582
- HBO1-5.1 histone acetyltransferase complex: involved in, IDA PMID:22144582
- MORF1 histone acetyltransferase complex: involved in, IDA PMID:18794358
- MOZ1 histone acetyltransferase complex: involved in, IDA PMID:18794358
- NKX2-5 transcription factor complex: involved in, IDA PMID:22849347
- NuRF chromatin remodeling complex: involved in, IDA PMID:14609955
- PCAF histone acetylase complex: involved in, NAS PMID:17694077
- RB1-E2F1-DP1 transcriptional repressor complex: involved in, IDA PMID:1531329
- RNA polymerase I selectivity factor 1 complex: involved in, IDA PMID:17318177
- RSF complex: involved in, IDA PMID:12972596
- SCF E3 ubiquitin ligase complex, FBXL14 variant: involved in, NAS PMID:36372232
- SMAD1-SMAD4 complex: involved in, IEA
- SMAD2-SMAD3-SMAD4 complex: involved in, NAS PMID:35359452
- SMAD2-SMAD4 complex: involved in, IEA
- SMAD3-TTF-1 complex: involved in, IDA PMID:25060702
- SRCAP chromatin remodeling complex: involved in, NAS PMID:16634648
- TP63-TP73, transcription regulatory complex: involved in, IEA

Identifier: GO:0006355
Synonyms: regulation of cellular transcription, DNA-dependent; regulation of transcription, DNA-dependent; regulation of transcription, DNA-templated
Parent terms: is a regulation of gene expression; is a regulation of RNA biosynthetic process
Regulates: regulates DNA-templated transcription
Child terms with annotated genes: regulation of transcription by galactose (1); regulation of transcription by RNA polymerase I (45); regulation of transcription by RNA polymerase II (2553); regulation of transcription by RNA polymerase III (32); regulation of DNA-templated transcription elongation (105); negative regulation of DNA-templated transcription (1310); positive regulation of DNA-templated transcription (1613); carbon catabolite regulation of transcription (3); regulation of transcription by glucose (4); regulation of piRNA transcription (1); regulation of lncRNA transcription (2); regulation of miRNA transcription (75); regulation of mitochondrial transcription (8); regulation of DNA-templated transcription initiation (88)
